regulation of B cell proliferation
Mus musculus, miEAA, miRPathDB GO Biological process mature

microRNAs (1):
mmu-miR-3078-5p
